Organism: Rattus norvegicus
Source: Rat Genome Database disease ontology annotations
Evidence codes: ISO sequence orthology

Genes annotated directly (1):
- Cdkn2a (cyclin-dependent kinase inhibitor 2A): ISO from CTD PMID:21526190

Further genes annotated to more specific terms (60):
Jak1 Brip1 Gart Mir99a Gata1 Tp53 S100b Ezh2 Napb Vip Kcnj6 Snap25 Nqo1 Kansl1 Slc19a1 Flcn Mirlet7c-1 Ctss Rplp0 Pcnt Timp1 Arpc4 Prdx6 Prdx2 Hspd1
Ercc2 Nras Dyrk1a Rcan1 Myl7 Rad21 Stag2 Ntf3 Col11a2 Gstm2 Mir802 Gdi2 Bnip1 Mmp9 Ercc3 Srsf4 Mthfd1 Tuba1a Sod1 Ctcf Calca Hnmt Dbn1 Igfbp3 Mthfr
Rai1 Pik3ca Mir125b2 Mir155 Fabp3 Dcaf7 Zrsr2 Actr1a Alms1 Reln

Disease: Trisomy
The possession of a third chromosome of any one type in an otherwise diploid cell.
Identifier: DOID:9003960
Synonyms: Chromosomal Triplication; chromosomal triplications; Partial Trisomies; Partial Trisomy; trisomies
Parent terms: is a chromosomal duplication syndrome; is a Aneuploidy
Child terms with annotated genes: Potocki-Lupski syndrome (2); Down syndrome (56); Chromosome 8, Trisomy (2)
